# anguloarticular

Organism: Danio rerio
Source: ZFIN single-gene phenotypes, by affected structure or process
Aspect: zebrafish anatomy

Dermal and endochondral compound bone that results from the fusion of the dermal angular and the endochondral articular and forms the posterior part of the lower jaw. It articulates with the dentary anteriorly and with the retroarticular postero-medially. The anguloarticular is paired.

Genes whose perturbation gives this phenotype (4):
- hdac4 (histone deacetylase 4): (ossification premature) hdac4<aik3/+> (AB) ZDB-PUB-190116-6; (ossification premature) hdac4<aik3/aik3> (AB) ZDB-PUB-190116-6
- nkx3-2 (NK3 homeobox 2): (increased size) nkx3-2<el802/el802> ZDB-PUB-200613-5; (increased size) nkx3-2<ua5011/ua5011> (AB) ZDB-PUB-200613-5
- rspo3 (R-spondin 3): (decreased volume) rspo3<zf3495/zf3495> ZDB-PUB-210314-3
- stat3 (signal transducer and activator of transcription 3 (acute-phase response factor)): (morphology) stat3<zf3574/zf3574> (AB) ZDB-PUB-220801-3

Identifier: ZFA:0000467
Synonyms: articular
Parent terms: is a dermal bone; is a endochondral bone; part of dermatocranium; part of ventral mandibular arch
